JUGLONE
Homo sapiens, Harmonizome dataset DGIdb Drug Targets 2026

A naphthoquinone that has formula C10H6O3. (Chemical Entities of Biological Interest Ontology, CHEBI_15794)

Link: https://dgidb.org/results?searchType=drug&searchTerms=JUGLONE
Set type: drug
Association: protein-drug associations by data aggregation and curation
Measurement: association by data aggregation

Genes (21):
- POLL (DNA polymerase lambda)
- USP2 (ubiquitin specific peptidase 2)
- CBFB (core-binding factor subunit beta)
- CASP1 (caspase 1)
- RUNX1 (RUNX family transcription factor 1)
- ALOX15B (arachidonate 15-lipoxygenase type B)
- AURKA (aurora kinase A)
- BLM (BLM RecQ like helicase)
- THRB (thyroid hormone receptor beta)
- KAT2A (lysine acetyltransferase 2A)
- POLK (DNA polymerase kappa)
- ALOX15 (arachidonate 15-lipoxygenase)
- RECQL (RecQ like helicase)
- APEX1 (apurinic/apyrimidinic endodeoxyribonuclease 1)
- USP1 (ubiquitin specific peptidase 1)
- HPGD (15-hydroxyprostaglandin dehydrogenase)
- KDM4E (lysine demethylase 4E)
- ALDH1A1 (aldehyde dehydrogenase 1 family member A1)
- HSD17B10 (hydroxysteroid 17-beta dehydrogenase 10)
- MAPT (microtubule associated protein tau)
- VDR (vitamin D receptor)
